# neuron (part 8 of 8)

Organism: Caenorhabditis elegans
Source: WormBase anatomy annotations
Further genes annotated only to more specific terms: 9911

Major cell type of nervous tissue, specialized for transmission of information in the form of patterns of impulses.

Genes expressed here: enriched, WBPaper00062103, continued:
21ur-8006, T01C1.12, sra-12, 21ur-7228, 21ur-2429, F28E10.8, C52G5.9, srd-58, ZC412.15, 21ur-5982, F40E12.1, K11H3.9, ZC123.11, R07G3.12, C30B5.11, K11E4.6, ZC178.2, F55F3.7, K11H3.11, bnc-1, 21ur-9999, C30H6.12, srw-17, Y102A11A.17, T28B4.9,
21ur-6203, 21ur-4263, nhr-268, F54C1.6, H01G02.9, C54D1.8, C09B7.6, T19C4.15, M05B5.8, K08D9.4, srh-131, K09F5.1, C43D7.17, Y75B8A.48, W10G6.6, F02E8.8, 21ur-14233, srh-275, F19G12.1, C34D1.11, srh-190, ZK1321.5, T24D8.12, Y26D4A.24, 21ur-10861,
Y73B3A.11, 21ur-3730, F40F8.12, C26C6.14, C18D1.17, 21ur-13309, sri-31, Y113G7A.22, 21ur-13445, F46F2.12, F32A7.8, Y51H7BR.8, K04E7.1, daf-8, Y70D2A.5, sra-30, C44E12.8, srz-48, 21ur-484, 21ur-10154, C16E9.26, srab-25, srh-272, srg-59, C06E4.20,
nhx-4, T06A10.106, R05G9.5, M04B2.13, 21ur-13195, srh-4, srh-134, T01H3.8, Y76F7A.5, fbxb-65, 21ur-15336, C17E4.15, Y53G8AM.6, F43H9.5, glr-9, 21ur-7414, mir-48, B0563.12, C49A1.1, R13H4.6, 21ur-6940, 21ur-13665, F10A3.11, 21ur-8806, C54G6.7,
F53A9.13, K01A6.18, str-145, sri-72, C25E10.16, srx-128, sri-7, Y37A1B.335, T28B4.6, 21ur-784, C34D10.3, Y47G6A.37, F40H3.6, 21ur-9428, C03A3.4, srh-184, cwp-5, 21ur-8063, srt-64, 21ur-6284, K07A1.20, oac-21, 21ur-7693, T21B10.12, C05B10.16,
C54H2.8, F12D9.6, dct-12, B0563.1, unc-5, str-38, F01E11.16, srz-25, sri-11, srh-149, sri-18, 21ur-8645, C29E6.11, F36H9.2, M02F4.11, 21ur-3666, srh-37, spsb-1, 21ur-1683, 21ur-15243, T02E9.28, R08F11.1, K07G6.1, clec-92, srz-47,
paf-1, F42D1.14, F18E2.12, srh-193, T18H9.9, irld-39, T22E5.13, T22F3.10, C42D4.18, 21ur-112, gcy-35, 21ur-9440, srh-234, srm-1, K08C7.10, R07G3.10, R01E6.13, grl-23, 21ur-5828, Y57G11C.41, linc-149, 21ur-7108, W01A11.7, 21ur-3431, str-243,
21ur-15144, 21ur-7219, C04F6.7, 21ur-552, 21ur-10786, ZK994.10, T04C12.14, sru-30, B0403.13, Y38H6C.9, dzpr-1, C50H2.4, F45E4.18, T06A4.7, T04D1.2, F52H2.10, nhr-255, srbc-84, str-18, 21ur-4299, srab-18, B0491.9, srx-111, F57G12.4, C44H4.11,
F19D8.10, srv-8, str-178, 21ur-10011, T22B7.13, C31H5.10, clec-261, Y6E2A.4, F42A9.18, F11A6.13, C07B5.6, sri-50, 21ur-3717, srd-5, srab-9, R13H4.13, 21ur-10391, srt-47, Y57G11C.46, 21ur-13040, pugs-7, F39B3.5, 21ur-6000, C10F3.10, 21ur-14094,
21ur-13468, 21ur-13910, srab-17, 21ur-2354, Y116F11B.23, 21ur-8056, C31H2.7, 21ur-6196, B0478.23, 21ur-4539, str-25, Y39A3CL.15, R01E6.2, tsp-4, T21E12.8, F52E1.3, parg-2, C02H6.3, 21ur-14743, srz-104, R12B2.11, aexr-2, srt-70, ZC317.8, 21ur-7795,
C36F7.15, srw-112, ttr-54, srsx-26, T10H4.4, K10D6.8, C25A11.5, T04C9.8, C31B8.16, F13C5.8, linc-167, 21ur-4145, F29F11.15, linc-82, F12D9.16, srv-6, 21ur-12762, 21ur-12730, F14D1.3, 21ur-7156, C54H2.10, F32D8.8, srj-6, F37F2.4, sru-37,
K01A6.5, 21ur-6942, srt-14, cyp-33C12, srg-23, C39F7.8, 21ur-9616, Y41C4A.28, K01B6.5, nep-4, str-131, srw-94, F16D3.6, R193.5, irld-44, M03F8.9, 21ur-14281, F48C1.12, T28B4.8, 21ur-6112, 21ur-391, F38B6.19, Y67D8C.20, frpr-10, K04B12.7,
ZK381.34, F54H12.2, 21ur-13307, srh-276, srsx-28, F43C9.7, 21ur-781, F55E10.11, F59A7.2, F29G9.12, 21ur-8727, C52E4.18, F22B7.1, Y51H7D.1, Y47C4A.3, C06G1.16, VC5.16, K09E2.1, 21ur-694, 21ur-3294, C03C10.10, F35C11.9, srh-80, T25D1.3, C04F5.2,
R11B5.6, ttll-9, srz-5, nhr-39, 21ur-15396, 21ur-15244, R13F6.14, gpa-4, F02G3.6, 21ur-2545, F22E5.12, R13H4.9, F49D11.11, 21ur-3042, F20B10.12, Y111B2A.32, 21ur-11857, srz-42, F13A2.1, 21ur-10395, R07D5.6, srx-13, B0432.18, 21ur-14696, srt-25,
21ur-7869, C41G11.12, 21ur-8066, C50F4.18, C01F4.7, T12E12.44, C09F5.3, gpa-10, sre-3, F36H9.10, 21ur-5295, K08A8.20, srh-59, F44E5.8, 21ur-2277, E02A10.7, T06H11.11, C48A7.14, F20B10.10, 21ur-13428, T19E7.25, srh-172, D2089.6, F48G7.12, sre-36,
21ur-11746, str-37, nhr-230, gnrr-3, sre-52, R90.7, irld-66, srd-19, Y70D2A.4, linc-151, linc-126, C31E10.1, F47C12.8, T05A8.8, hlh-4, T22E5.12, 21ur-5223, mir-241, ZK867.9, F47D2.11, srh-105, srz-4, 21ur-2292, C09F12.3, F25F2.3,
C41G11.10, T23E1.5, F13H6.6, str-15, ZK418.10, str-158, F55C10.9, W08F4.10, R08B4.6, 21ur-12721, srh-142, W02D9.9, R11B5.4, srbc-33, T01D1.7, 21ur-3207, 21ur-8491, str-264, 21ur-3496, F19G12.3, sri-78, anr-30, srx-44, Y39A3CR.11, M04C9.4,
str-92, srx-47, Y105C5B.1419, F09C12.12, C32C4.14, sri-25, H22K11.11, T25C12.12, VC5.15, T09B9.5, B0302.2, 21ur-4211, Y106G6G.1, B0273.115, D2023.14, C06E4.18, C08G5.9, aat-5, 21ur-4827, Y54G2A.57, W03G1.5, arrd-27, C17H11.7, ZC247.7, 21ur-8021,
R08B4.8, F14F3.13, T10D4.15, 21ur-5691, scrm-4, C09G5.13, srv-19, F48E3.9, 21ur-11257, irld-51, 21ur-14993, 21ur-9249, F25H2.3, F26A1.4, F12F3.6, str-96, 21ur-11073, 21ur-6290, srd-8, irld-27, F26F2.1, F40B5.6, C18C4.13, sri-6, srx-125,
21ur-675, linc-160, ZK867.6, F43D9.12, C23H5.10, C18F3.10, T21C12.12, 21ur-15634, 21ur-5455, clec-161, F45E1.5, W07G1.1, 21ur-7301, col-87, B0034.12, 21ur-12040, W03A3.4, irld-67, C26C6.13, dmsr-12, F33A8.12, srx-74, 21ur-7067, 21ur-4540, F44E5.13,
B0563.18, nhr-281, 21ur-10594, sri-60, 21ur-13250, scl-8, F13A2.2, srh-170, Y54G11A.19, ZC132.3, R12C12.12, 21ur-12772, F25H10.9, C45G9.14, F23D12.1, T06F4.17, C16E9.16, Y73B6BL.288, srw-142, sru-15, srxa-14, srxa-2, C02F12.8, str-97, CD4.13,
C26G2.4, T05G5.15, srh-213, R12H7.7, F16H9.4, T21E12.6, Y105C5B.8, C03E10.8, R02D5.14, C06E4.1, F11C1.10, K09H11.13, srw-16, C27H5.6, T23B3.7, 21ur-3940, H23N18.6, linc-163, C14A11.6, 21ur-12944, F08G5.20, Y76F7A.2, linc-79, H05L14.3, lrp-2,
linc-165, C53C9.4, 21ur-12680, srx-104, 21ur-11301, ZK381.50, srbc-61, fbxa-10, F54F7.10, 21ur-2972, C48A7.15, C02B4.11, 21ur-4642, B0034.8, C41G11.20, H34C03.21, F13H6.15, Y70C5B.2, C14E2.6, 21ur-8523, srsx-19, T19D7.7, lgc-48, C54D2.10, Y113G7A.20,
21ur-13344, 21ur-7760, C12D8.13, 21ur-8606, Y39A3CL.11, 21ur-6396, C08G9.5, C15B12.10, srz-76, B0041.11, C41G11.14, C30B5.14, 21ur-6266, F55D10.7, srh-60, R04F11.7, H31B20.2, T27E7.3, ZC84.7, mir-124, C14A11.14, F45E1.11, 21ur-8378, 21ur-5473, F46C5.12,
nhr-30, F28F9.11, 21ur-1612, 21ur-15261, sri-74, smy-9, ZK470.9, T22E5.6, col-163, 21ur-8990, F28C1.11, srt-23, fipr-13, srw-24, 21ur-10883, C07A4.2, F47B10.6, C36F7.22, C24A3.12, R11G11.3, F58F6.6, C16E9.12, C54H2.7, srbc-44, K08A8.26,
F21C10.13, Y22D7AL.4, 21ur-14043, nhr-187, srw-60, Y39A3B.7, irld-12, srg-45, 21ur-6577, T10G3.4, C02D4.8, C18D1.13, C32A3.6, Y71H9A.7, H14N18.2, 21ur-9578, T09D3.12, srg-16, sre-47, F14F3.12, T24D11.2, srv-31, F56A11.14, C36C9.4, Y105E8A.47,
mir-1824, Y57A10C.8, linc-35, srw-111, srg-27, F45B8.10, 21ur-6956, T07C12.10, F47A4.7, 21ur-2953, srh-240, F26D11.19, 21ur-15375, F55G7.1, K08E5.7, Y116F11A.3, Y54E10A.29, F28E10.11, C14F5.9, fbxl-1, srh-22, srh-145, H13N06.7, F11E6.10, F52C9.5,
ceh-27, str-19, srh-27, 21ur-2876, 21ur-11837, F55C10.5, linc-145, sru-48, 21ur-3953, C23H4.11, 21ur-8144, H01G02.11, 21ur-1173, linc-136, oac-16, F01E11.13, srh-268, F59C6.17, str-64, T21F2.2, sru-47, sre-35, 21ur-2183, F59B1.4, F38A6.7,
21ur-6854, K08E4.8, ZC190.6, 21ur-4324, C39D10.16, B0228.9, T05C3.2, 21ur-14289, 21ur-9601, R04F11.19, 21ur-6118, 21ur-6778, F55C12.10, 21ur-14999, K09D9.3, 21ur-6502, ZC13.11, C03A3.3, 21ur-12773, C44H4.12, 21ur-7927, F22B3.20, srx-116, 21ur-6481, srh-214,
21ur-10806, EGAP3.3, F57G12.10, 21ur-615, C23H4.9, F25G6.19, F14D7.9, srh-75, srsx-31, lgc-42, T01B7.12, clec-157, M01G4.7, 21ur-14, F36D1.12, str-111, 21ur-7423, T23D8.13, F28C1.13, C30A5.12, srbc-57, C16B8.13, D1079.2, srsx-9, 21ur-7422,
C14A11.13, twk-16, F25H5.2, F13A2.10, srj-19, K06G5.3, str-84, Y57G11C.20, T04C9.7, F55C12.12, 21ur-988, 21ur-15006, T23F2.11, str-155, C02F4.12, 21ur-11737, irld-33, T10B10.10, F55F1.6, T28F12.1, 21ur-14129, 21ur-3043, Y66D12A.27, M60.6, F53B1.14,
21ur-3789, 21ur-6065, F46C8.14, F09E10.5, B0403.10, T14E8.2, 21ur-7649, 21ur-12658, 21ur-14726, C56G2.9, 21ur-1150, 21ur-7011, gcy-6, Y23B4A.1, gpa-5, 21ur-6444, R04B3.3, Y18D10A.29, F35B3.3, W05G11.8, F35E2.1, 21ur-13262, R11B5.7, str-172, srab-13,
lurp-2, F55F3.9, phf-34, T06F4.9, C24A3.1, M176.10, linc-102, irld-56, F25F6.3, 21ur-8765, F38B6.8, srg-7, srsx-18, 21ur-5765, 21ur-2516, 21ur-9036, srj-7, E02H4.8, ZK669.5, F28E10.10, ncr-1, 21ur-2482, T06D10.7, C50C3.17, 21ur-3501,
Y54G11A.1, 21ur-5816, T11F9.21, 21ur-5020, 21ur-13840, C18D11.10, srh-229, F32B4.12, 21ur-1663, srd-17, C48C5.8, C39B10.7, srz-61, srh-199, F08B12.6, C17D12.11, F56C4.2, lgc-1, T22E6.1, C33B4.5, F02D10.3, sri-32, lgc-19, T14B1.4, 21ur-15339,
T11F9.26, H32C10.94, C11G6.2, C06E7.91, 21ur-606, F38H4.3, srw-69, sri-66, H40L08.3, 21ur-4492, 21ur-5633, Y105C5B.1, srw-68, hpo-7, T05F1.7, R01E6.10, F11H8.5, K10D6.4, 21ur-12311, 21ur-8662, F10C2.9, F53F8.8, 21ur-13175, C05D9.4, 21ur-6338,
R13.9, F57B7.7, F57G9.7, cyp-13A1, F28F9.7, sru-33, srz-37, oac-54, T14G11.4, F10F2.16, 21ur-4445, nhr-141, Y75B8A.44, madf-9, irld-58, 21ur-5505, 21ur-11535, ZK180.10, C18A3.24, W02H3.3, Y66H1A.8, sru-25, C26C6.4, srh-109, Y49A3A.4,
srx-131, 21ur-113, F20B6.7, 21ur-6731, F58D5.12, 21ur-8224, 21ur-7080, 21ur-1804, F15G9.7, K06A1.7, F22E12.10, 21ur-6051, 21ur-413, R02D5.23, F42G4.9, Y39G8C.10, srr-4, Y41G9A.6, fbxa-213, Y37D8A.26, T10H9.9, Y41C4A.22, Y87G2A.25, C16E9.15, srd-41,
21ur-11125, str-144, gcy-20, T26H10.6, C27H6.5, K04D7.12, F27C8.11, ZK673.5, dpy-21, C04C3.12, srh-218, 21ur-5603, ZK177.3, ZC239.5, Y110A2AL.19, T28D9.16, R02E12.10, str-20, 21ur-9929, 21ur-6379, F57F4.2, C05G5.9, 21ur-14525, F58G11.7, 21ur-13885,
linc-104, 21ur-3478, srh-38, nspg-4, Y64G10A.1, 21ur-6479, ZK697.1, 21ur-11355, C41G11.7, rom-2, grl-9, 21ur-11489, Y73B6BL.281, T19C4.22, srt-67, Y34B4A.15, Y80E2A.2, T02E9.6, 21ur-76, ram-5, R06C1.11, nhr-9, irld-50, nhr-275, srh-21,
C14C6.13, C04E6.14, 21ur-7250, srz-75, K01A11.8, T06F4.21, Y49F6C.6, 21ur-5055, F56D2.8, C08G9.7, T26G10.4, C30B5.13, 21ur-3317, C48D1.11, 21ur-4751, Y54E10A.24, 21ur-4118, sra-36, B0034.14, K08B12.7, tub-2, sri-51, F26F12.13, K08A8.6, cepr-104.2,
C29A12.17, R01E6.16, del-7, F15C11.6, twk-44, Y51A2B.8, C02B4.8, 21ur-1036, Y32G9A.5, srsx-6, folr-1, srx-86, 21ur-8524, 21ur-13653, 21ur-10481, T20H9.6, slcf-2, C09B7.4, srw-101, H03A11.5, R90.11, Y71H2AL.2, H32C10.97, mir-232, F40G12.2,
C17G1.13, sri-33, F41E7.9, B0212.9, srg-56, W01D2.8, K02D10.2, ZK697.8, ZK593.11, srg-14, 21ur-15004, 21ur-9225, K02F2.8, Y73B6A.15, 21ur-9452, sru-22, sri-29, C03B1.2, R166.8, Y18H1A.18, C53C7.3, 21ur-6950, npr-20, F56E3.19, F21A3.2,
srh-146, srh-25, srg-60, F53F10.7, F58F6.5, 21ur-10636, F56E3.5, F07B10.7, sre-49, F59G1.11, F17E5.4, 21ur-3507, T01B10.12, nas-20, F42E11.3, srg-39, C30G7.5, 21ur-12671, srh-119, F13H10.5, C24A8.10, F49C5.10, nlp-78, D1022.11, 21ur-1168,
B0310.3, sri-34, T12D8.11, 21ur-3835, F43D2.3, 21ur-11213, F56C3.4, C18D11.9, Y59A8B.24, B0399.3, srh-174, 21ur-11233, F43C1.7, gid-7, 21ur-8661, gnrr-7, sre-33, C23H3.11, F57B7.10, C15H11.10, T21H8.9, linc-133, T25C12.11, Y73B6BL.278, F54F2.14,
C04C11.18, sru-7, Y105C5A.17, K06A5.9, K02H8.4, 21ur-14025, dmsr-14, ZK849.1, bus-1, glr-7, acs-24, srt-12, W10D5.5, srd-40, ocr-1, C18B12.9, C06E7.92, T26H10.7, F54F2.13, dmd-8, F57F4.7, R03D7.13, 21ur-14031, T28B11.2, 21ur-13933,
Y105E8A.42, Y54F10BM.6, srg-4, 21ur-3513, F56E3.10, poml-1, CD4.16, srw-121, C11G10.12, 21ur-2116, 21ur-13741, T06F4.18, srz-6, C54D2.8, F49E12.14, mir-273, Y75B7AR.1, srx-39, ZK20.9, nhr-239, F46G11.15, T01B10.8, str-261, 21ur-6357, ZK1290.1,
F29B9.13, srv-27, sra-34, T28B4.10, T04C12.15, srt-4, 21ur-741, str-45, F12D9.7, srx-115, C25F9.13, 21ur-8164, Y53H1C.10, C23H5.12, srz-14, srh-239, 21ur-2850, B0495.13, C09G1.3, srh-95, ZK381.41, F37D6.8, 21ur-330, R02D5.4, stdh-3,
C02C6.9, ZC412.13, T25B9.5, 21ur-2305, 21ur-2878, F43E2.11, R02D5.17, srx-121, C30D11.6, 21ur-8331, srh-123, W06G6.15, 21ur-13120, rgs-10, C01G5.25, 21ur-15617, sra-7, W05E10.19, 21ur-7415, T26H5.8, 21ur-14375, C04C11.21, C54G4.11, irld-9, EGAP1.1,
F19B10.13, 21ur-5438, snx-27, F29G9.1, srv-24, sre-29, gcy-13, 21ur-2966, lag-2, 21ur-133, sre-53, irld-29, 21ur-8878, 21ur-6098, srh-181, cyp-33C6, Y71H10A.3, elc-2, F13H8.6, trf-2, C34D1.9, K01C8.2, B0563.17, 21ur-4716, sra-31,
21ur-2661, R90.10, 21ur-3153, 21ur-4621, F31F7.4, sra-25, C03C11.7, AH10.4, K02A11.7, Y17D7C.9, C05C9.14, F59B1.10, T01G1.5, T25B6.5, 21ur-3302, Y22F5A.11, F09D5.6, K10D6.14, str-226, twk-32, srh-266, Y71F9AR.9, nhr-159, ZK757.5, 21ur-1492,
str-166, srx-12, F46C5.7, 21ur-150, 21ur-6348, str-140, K03H9.1, ZK867.18, 21ur-14928, F36F2.8, str-14, Y105E8A.44, str-82, R07B1.11, mir-76, Y17D7B.10, C53A5.9, T04C12.18, C16E9.21, srg-41, T10A3.2, str-63, F55C12.16, srh-116, sri-53,
M176.13, Y53H1C.6, irld-55, B0365.10, srm-5, Y54G9A.12, str-156, srg-42, Y71H9A.8, srh-282, srt-62, 21ur-3970, 21ur-8944, srh-136, B0222.11, irld-22, F59B2.14, 21ur-7508, F41H8.2, 21ur-6090, H02I12.10, gtr-1, Y49E10.36, F27C1.13, Y48G8AR.5,
B0334.10, Y69A2AR.42, R02D5.13, 21ur-4199, srd-50, EGAP3.2, C30E1.4, srx-41, ZK938.3, 21ur-1793, H05G16.2, H08J19.1, 21ur-12064, abt-5, ZK1251.15, K08A8.14, Y39B6A.76, col-75, C47E8.14, W09G10.7, T01C2.6, C54G4.12, srh-82, H01M10.2, C24H11.12,
srv-13, F54C8.6, K02E11.14, 21ur-346, M195.6, C43C3.9, Y53F4B.59, srh-19, F59C12.8, npr-21, srx-46, F26D11.16, ZK897.3, srxa-16, C30A5.4, C05C9.5, F22B7.16, T26H10.4, Y54G9A.11, srh-159, ZK593.13, 21ur-5263, 21ur-3127, 21ur-14387, B0495.14,
21ur-3987, 21ur-1668, ipla-5, 21ur-15229, 21ur-10342, srw-88, C06A8.15, F12D9.15, 21ur-2152, T25C12.5, sru-21, Y48G8AR.3, 21ur-2765, F10E7.12, Y43F8C.23, Y54E10BL.8, smvt-1, C53C9.6, T03F7.6, Y97E10AL.1, C24A3.10, M117.10, 21ur-4042, C25F6.30, C50A2.7,
srx-120, F52B10.18, F18H3.7, 21ur-9901, mir-67, gcy-7, K06H6.5, B0350.70, lgc-14, ubc-8, C10E2.8, K07F5.16, E01G6.10, F57B7.9, 21ur-14887, srsx-35, 21ur-8095, C52G5.10, 21ur-6835, 21ur-11941, C02F4.10, Y54G2A.60, klp-6, F49C5.15, C08E8.5,
21ur-2707, 21ur-12294, B0303.16, F11A6.15, F29F11.9, T26H10.8, F12D9.5, 21ur-7024, F09B12.5, srg-34, 21ur-14934, srh-120, T19F4.5, sra-4, F35F11.3, 21ur-7029, srv-9, 21ur-7559, C35C5.13, clpr-1, F47F2.3, clec-217, F28H6.7, gcy-1, 21ur-5230,
F52E1.17, F35C5.3, srx-110, C36A4.10, 21ur-7003, C16E9.9, F17C8.3, C34E11.9, srh-222, srd-16, 21ur-9176, F57C7.9, M01G12.6, K10D6.24, C39D10.15, 21ur-3024, C11G10.3, F59G1.13, Y39A3B.6, linc-71, srg-61, B0432.1, nhr-6, F46F3.22, 21ur-1274,
T23F11.11, str-225, F54E4.10, F22D3.8, srh-279, F15A8.10, srx-23, ZK105.8, srz-82, nhr-199, K10H10.9, F45B8.14, B0563.16, 21ur-15310, F53B1.9, nhr-214, C30C11.9, F36D1.9, srh-241, srg-46, 21ur-10797, 21ur-8158, 21ur-4790, srw-79, ule-1,
Y73B3A.25, F38B6.10, Y43E12A.6, apd-3, K11C4.8, sri-61, linc-124, 21ur-8632, C53C11.5, mir-5548, 21ur-6008, 21ur-1090, srbc-32, 21ur-10446, hsp-16.21, 21ur-6349, Y17D7B.2, C54C6.4, Y16B4A.4, rabr-4, nhr-157, B0350.81, ZC487.2, srw-102, K10C8.5,
srh-187, Y20F4.8, 21ur-2359, Y82E9BR.26, rpms-1, Y38H6C.13, sru-4, 21ur-7005, C30E1.8, F27B3.9, glc-2, 21ur-4520, F55C7.2, 21ur-10108, str-8, F57B7.6, srt-15, C11G10.10, 21ur-9155, C28D4.17, fbxb-72, srbc-43, 21ur-12646, srx-19, F59A6.2,
F16A11.12, anr-20, C03C11.1, T01D1.5, Y39A3A.2, srx-112, W02H5.16, Y69E1A.15, 21ur-827, gtnt-33, Y41C4A.30, linc-128, F58D12.3, C48D1.13, F28G4.4, 21ur-15586, srw-100, 21ur-1678, F59G1.12, 21ur-9324, T21D9.2, 21ur-7583, 21ur-13830, F12D9.2, M04C7.3,
B0350.85, 21ur-12538, M7.15, 21ur-12292, C01B7.8, 21ur-6390, ZK512.12, F49E10.17, nssp-56, srd-1, F29F11.14, Y41E3.6, M02F4.1, C10F3.13, F31F4.17, 21ur-297, srh-166, 21ur-9966, C24D10.49, ZC239.3, F43D2.13, F25E5.9, mec-14, irld-62, 21ur-4177,
srt-41, 21ur-3095, srh-217, M04D8.4, lgc-16, C34B4.5, gcy-4, C26E6.16, 21ur-6679, 21ur-5985, F38G1.3, Y71G12B.5, ZC21.6, F38E9.8, srbc-64, C06A12.18, C16E9.17, sra-20, col-186, Y71F9AL.24, 21ur-3080, W07G4.10, T26H8.5, K10D6.25, F08F3.14,
K08A8.31, 21ur-1207, Y62H9A.10, srt-52, F28D9.6, 21ur-4379, Y17G7B.21, F18G5.1, E04D5.8, 21ur-10695, srw-13, F49C5.9, nhr-197, K05C4.10, srd-54, T06E4.7, F43D9.9, sre-31, 21ur-6539, C23H4.10, T04A6.3, srz-59, C08E8.9, srbc-51, W02H5.11,
sre-13, C29A12.21, 21ur-15140, Y57G11A.226, 21ur-11745, tag-4, 21ur-12314, T10B5.10, fbxc-53, F53B1.16, C56E6.4, F08B12.10, droe-8, ZK512.11, 21ur-15152, srx-105, sre-48, Y40B1A.6, cyp-33B1, W06H8.12, Y71G12B.44, 21ur-2673, clec-181, flp-23, T12A2.5,
C27A7.10, F11A6.7, srab-26, srh-118, C07A12.18, C09B7.12, srd-45, C54D2.9, 21ur-8210, linc-94, 21ur-4577, 21ur-1631, H22K11.12, 21ur-2753, srz-72, 21ur-1003, str-27, 21ur-6274, srh-194, srh-300, str-43, F43C9.6, 21ur-5499, srz-64, lgc-17,
F26C11.6, Y67D11A.4, F16H9.5, T05C1.7, K01B6.7, Y18H1A.15, linc-42, F14D7.3, srd-9, linc-66, H21P03.6, T19C4.21, T13A10.2, C36F7.16, K06H7.1, lurp-3, W09C5.15, 21ur-6424, K02E10.7, 21ur-2436, srv-12, 21ur-13316, mir-1829.2, str-175, C25E10.17,
D1009.7, Y39A3B.1, srbc-9, Y76B12C.10, M117.9, 21ur-9366, srh-88, oig-4, mir-228, srh-78, T27F2.6, 21ur-2995, 21ur-1406, best-10, ZK484.11, 21ur-13156, Y38C1AA.15, Y57G11C.18, cwp-1, srv-15, ugt-59, F02G3.8, K04A8.2, B0286.9, T12A7.11,
C05C9.6, 21ur-2179, C54E10.1, 21ur-5732, mir-233, sre-51, C07D10.6, F08G5.17, T06F4.14, 21ur-4831, F25F1.3, F35B12.12, sre-56, 21ur-3793, F14D1.1, srh-220, C48D5.9, srab-16, ZK867.17, ephx-1, 21ur-2348, 21ur-1198, 21ur-6887, ZK757.7, nhr-189,
F10G8.10, T19C4.17, srh-3, srxa-13, irld-5, linc-19, T25F10.4, H43I07.4, hpa-1, srw-9, C55B6.4, F26F2.3, C05B5.16, Y54G2A.41, C30G12.4, F47C8.4, pph-1, srd-46, F08F8.6, che-6, 21ur-12465, F15A2.10, K07E8.14, srh-258, 21ur-9059,
sri-46, linc-5, T02E9.8, nhr-27, 21ur-5245, srg-55, 21ur-11360, chil-26, C46G7.111, 21ur-13629, T08D2.8, anr-3, T26H10.5, R04F11.22, 21ur-15540, mir-791, Y71G12B.31, 21ur-1489, C17D12.18, T20F5.8, cng-3, K08A8.4, F45H7.13, 21ur-5970, 21ur-10767,
M199.136, F09D5.7, C35E7.6, str-1, srt-9, F14D12.7, sto-3, 21ur-2590, 21ur-5706, F46C8.19, Y55F3BR.19, fbxc-17, cest-29, Y51H7C.38, str-204, F58B4.10, 21ur-86, nas-36, irld-42, Y32F6B.8, famh-161, 21ur-13356, C34B4.14, M110.8, Y37E11AL.15,
str-102, C36B7.2, sre-20, sri-65, 21ur-11373, 21ur-6676, C18F3.11, F07A11.1, 21ur-8677, C25H3.15, srg-53, W03G9.9, nhr-125, 21ur-2345, 21ur-4065, 21ur-6032, B0034.2, F22E5.13, C16C10.9, F36H9.1, Y105C5A.1272, srbc-6, F38E11.14, Y9C9A.5, C46F4.4,
ZK370.10, F16B4.5, H03A11.6, efhc-1, R02D5.15, gtnt-52, C05D11.13, 21ur-5308, srt-48, F46G11.10, C02F4.9, Y52D3.2, C29A12.13, nhr-272, Y9D1A.1, 21ur-13504, nssp-80, ZK867.2, F14F3.15, Y47D7A.3, str-44, 21ur-4447, Y37F4.7, F40F11.6, Y116A8C.43,
F40H6.8, Y53G8AR.10, sri-17, 21ur-3673, 21ur-7046, sre-45, sri-69, F10D7.4, F59A1.12, 21ur-4800, W05H5.1, srt-73, T05A10.8, 21ur-15102, gcy-29, 21ur-5904, T24E12.10, R07A4.4, 21ur-351, T16G1.18, F41D9.6, F37H8.2, Y47D3B.21, 21ur-6287, pamn-1,
21ur-11665, C05A9.12, F49E10.26, str-228, W03G1.11, linc-148, H28G03.3, linc-73, 21ur-1767, irld-2, F45B8.12, Y11D7A.8, Y71H2AR.2, srg-28, 21ur-2016, srw-140, 21ur-9716, srbc-71, B0273.112, 21ur-753, C07E3.15, sre-41, srd-74, 21ur-2505, 21ur-1910,
srg-3, srv-4, C52G5.7, srbc-40, C56G2.20, str-171, sre-16, C14H10.6, 21ur-11250, 21ur-12780, W02B3.8, srab-2, srh-171, str-182, C32A3.5, Y51A2B.2, T08G2.7, cest-30, C01F4.4, srg-65, Y73B6A.1, C29H12.13, T12D8.12, F13A2.3, srv-28,
T06F4.12, 21ur-333, sre-38, srj-1, VB0365.2, Y6E2A.10, F55C12.15, C16B8.5, 21ur-2356, ugt-32, ins-15, srd-26, R08B4.15, sre-30, Y26G10.1, 21ur-4510, sra-9, lron-13, Y48A6B.17, F32D8.17, B0454.13, 21ur-9476, F42F12.14, C30C11.15, C17F4.8,
srh-265, srsx-3, srh-42, F54B3.4, T19F4.4, T05F1.15, C18B12.10, T10G3.2, F07G6.3, F25H10.8, linc-152, srh-50, M01E10.5, srx-87, pck-1, C36F7.8, srx-14, C35A11.8, M01B2.12, str-220, T14B4.9, sri-1, K02B2.36, C54E10.7, 21ur-4826,
ZK757.8, F33E11.7, 21ur-7461, C46F11.8, C18F3.12, K02E10.11, 21ur-12812, C54G6.6, F08F1.19, srt-49, F40H6.2, ZC123.7, tba-5, C07A4.8, F11A6.5, C15B12.14, 21ur-15427, C10E2.2, clec-262, C14F11.7, 21ur-14666, C04C11.22, C34F6.12, R02D5.16, srw-84,
hsp-70, gcy-31, F32D8.2, R02D5.18, 21ur-15589, 21ur-9003, F07G11.1, sra-32, F10C2.11, srz-74, T06A10.105, 21ur-8654, C48D1.1, srx-114, 21ur-11864, irld-52, aqp-12, srsx-2, 21ur-4748, 21ur-10341, C24A8.6, F13B9.9, clec-250, F40F4.10, 21ur-4335,
lgc-51, C52G5.13, srz-83, srh-270, srg-54, 21ur-15545, F59D12.13, B0507.14, D1044.13, Y73B6A.14, 21ur-1834, lov-1, srh-98, C09G12.19, W02B3.3, F13H6.24, irld-24, ZK180.9, srg-8, srz-3, F55F3.4, srg-20, F55F1.11, K05G3.6, try-13,
srh-115, F26C11.3, K01A12.8, C29F7.11, C16B8.2, R153.7, C36C9.5, ZK867.16, C52B9.15, T20B12.4, F32A6.8, E01F3.3, T06F4.20, C03H5.9, mir-5551, F44E5.14, C25E10.10, Y6E2A.7, glr-10, ZK892.10, T28F12.4, C33F10.23, T01G6.10, K09F6.9, 21ur-3506,
K04C2.7, anr-54, K09C6.2, srbc-60, Y22F5A.8, T08G5.15, B0034.9, 21ur-5533, Y54G2A.61, Y48G8AR.7, ZC15.1, Y105C5B.17, T01G1.7, srsx-11, sri-9, C05E11.9, 21ur-10249, sre-5, srw-23, sre-39, Y76A2B.9, F45E1.2, C17E4.18, srh-246, 21ur-783,
ZC15.5, D1022.9, B0478.24, 21ur-5405, srxa-5, F13H6.14, T22C1.14, hsd-2, 21ur-15098, H30A04.3, srx-113, cpg-23, 21ur-2119, F25F8.5, irld-13, srbc-19, srw-144, F28F9.14, srxa-19, T22B11.8, T24E12.11, 21ur-1805, Y105E8A.37, 21ur-7162, Y54B9A.1,
F56A8.10, ZK39.12, F47C8.7, E03G2.1, Y54E10A.26, F25B4.16, clec-179, C04H4.6, dos-3, 21ur-1015, ZC506.8, sre-9, C41A3.2, srt-20, T10B10.12, str-240, C51E3.11, C07E3.4, srj-22, M01E5.1, Y48G9A.18, C07F11.2, F28E10.6, srd-59, C16E9.18,
ZC334.12, D2023.13, B0280.22, R02F11.11, F44E5.11, 21ur-4930, C18C4.16, C01C4.7, C24A11.12, R12H7.4, srh-8, C32D5.18, 21ur-7311, 21ur-5144, ins-38, 21ur-622, ZK381.38, srw-12, srt-59, Y47G6A.32, T08A9.13, 21ur-10637, C13G3.5, Y54E10A.27, srh-1,
zig-3, linc-58, K12H6.15, 21ur-116, srd-3, str-78, odr-1, C04E6.4, Y51H4A.939, F22B5.12, Y37F4.1, 21ur-13666, 21ur-13138, 21ur-4425, cank-26, sri-19, T02E9.14, F48C1.15, F57B7.8, gcy-27, 21ur-15110, dhc-4, linc-11, C05C9.3, T27E4.16,
arg-1, 21ur-2985, T19E7.29, ZK177.9, gcp-2.2, K02H8.6, Y71F9AM.7, F45H7.8, C24A8.9, C29A12.20, 21ur-4490, 21ur-8004, T22E5.14, F10G2.7, F15B9.13, dmsr-9, Y67D8C.14, srv-25, C17G1.11, F30H5.5, Y43E12A.4, B0350.68, K05B2.6, ZK1067.10, F48C1.3,
F48F7.5, mir-264, str-163, 21ur-5961, Y94H6A.14, srt-24, T02E9.22, C07A4.5, phf-32, 21ur-10029, srxa-6, avr-15, srx-84, srh-251, ZK381.55, F35B12.17, F45D3.15, K07C10.2, srw-129, srsx-36, sri-4, T01B10.9, Y40C7B.7, C25H3.20, C41D11.10,
Y44A6C.3, C18D11.7, srw-10, F08F3.15, 21ur-11825, Y53G8AL.3, T09A5.17, 21ur-1244, D1014.11, 21ur-4804, T10H9.10, R10F2.5, srt-37, F52H2.9, F09C3.8, nhr-222, 21ur-5493, nhr-11, 21ur-2792, linc-91, tag-191, srw-8, C49F8.13, T25E4.2, T01B7.11,
fbxa-135, srz-101, ZK682.9, T28H11.31, Y62H9A.11, 21ur-7, srh-207, H21P03.8, sri-48, 21ur-7188, 21ur-15247, F09G2.10, gtnt-3, B0403.14, C17G10.7, 21ur-14975, pacl-1, T22B11.6, irld-20, W06B11.8, F11A6.11, Y57G11C.1138, nhr-15, srw-103, Y9C9A.16,
srbc-36, 21ur-582, 21ur-6127, srg-66, F02E8.12, 21ur-9294, 21ur-14739, B0250.18, K05G3.1, T10B10.14, ZK228.13, srd-12, K01A6.17, srh-132, try-4, str-153, T06H11.9, 21ur-15060, F56F3.7, M01H9.6, 21ur-6604, srlf-16, R166.10, C02C6.5, C54G7.17,
21ur-13772, srab-10, R04F11.15, F37D6.7, T12A7.9, Y75B8A.55, 21ur-7862, 21ur-15223, Y66D12A.30, irld-59, C28H8.7, srh-111, 21ur-7895, 21ur-3632, W09G3.15, srv-11, F46G11.8, srt-65, F22B3.14, F14F11.4

Genes expressed here: enriched, WBPaper00062103 | partial, WBPaper00030829 (10):
srg-30 srx-76 srh-182 srw-139 srab-24 nhr-4 nhr-253 hlh-10 sre-1 srw-85

Genes expressed here: enriched, WBPaper00062103 | partial, WBPaper00053510 (14):
- str-236 (Seven TM Receptor)
- sre-27 (Serpentine receptor class epsilon-27)
- srx-22 (7TM GPCR serpentine receptor class x (Srx) domain-containing protein)
- srj-4 (Serpentine Receptor, class J)
- srg-29 (Serpentine receptor class gamma)
- srm-2 (Serpentine Receptor, class T)
- str-130 (Serpentine receptor class r-10)
- srab-8 (Serpentine Receptor, class AB (Class A-like))
- srx-1 (7TM GPCR serpentine receptor class x (Srx) domain-containing protein)
- str-90 (Serpentine receptor class r-10)
- srh-71 (Serpentine Receptor, class H)
- srd-11 (G-protein coupled receptors family 1 profile domain-containing protein;Serpentine Receptor, class D (delta))
- srz-66 (Serpentine Receptor, class Z)
- sru-8 (Serpentine Receptor, class U)

Genes expressed here: enriched, WBPaper00062103 | uncertain, WBPaper00053510 (4):
- srh-100 (Serpentine Receptor, class H)
- sru-17 (Serpentine Receptor, class U)
- srx-17 (7TM GPCR serpentine receptor class x (Srx) domain-containing protein)
- sre-44 (Serpentine Receptor, class E (Epsilon))

Genes expressed here: partial, WBPaper00025129 (7):
- tag-120 (Transmembrane BAX inhibitor motif-containing protein 4)
- imp-1 (IntraMembrane Protease (IMPAS) family)
- zipt-7.1 (Zinc transporter zipt-7.1)
- tag-123 (Transmembrane 9 superfamily member)
- chup-1 (Cholesterol uptake protein 1)
- sft-4 (Surfeit locus protein 4 homolog)
- egli-1 (Transmembrane protein 41 homolog)

Genes expressed here: partial, WBPaper00029055 (11):
rbm-26 dmd-4 mrpl-18 nhr-137 ceh-82 let-607 rpn-13 dhhc-14 nhr-181 rop-1 lir-3

Genes expressed here: partial, WBPaper00029254 (5):
egl-45 htp-3 ints-6 nobh-1 ZK686.2

Genes expressed here: partial, WBPaper00030829 (7):
- cup-5 (Polycystin cation channel PKD1/PKD2 domain-containing protein)
- nhr-235 (NR LBD domain-containing protein)
- pkd-2 (Polycystin-2)
- srsx-34 (G-protein coupled receptors family 1 profile domain-containing protein;MFS domain-containing protein)
- tbx-8 (T-box transcription factor tbx-8)
- VC27A7L.1 (pseudo)
- ztf-3 (C2H2-type domain-containing protein)

Genes expressed here: partial, WBPaper00053510 (11):
srr-9 sri-39 srh-277 srj-38 sra-28 str-123 srv-21 sra-23 srj-20 srsx-38 srh-62

Genes expressed here: uncertain, WBPaper00005281 (7):
- F26A3.5 (DDE_Tnp_1_7 domain-containing protein)
- hlb-1 (Liprin-beta homolog)
- meg-4 (J domain-containing protein)
- ogdh-1 (2-oxoglutarate dehydrogenase, mitochondrial;oxoglutarate dehydrogenase (succinyl-transferring))
- rga-3 (Rho-GAP domain-containing protein)
- ubc-23 (UAS domain-containing protein)
- ZK973.1 (S1 motif domain-containing protein)

Identifier: WBbt:0003679
Parent terms: is a Cell; part of nervous system
Child terms with annotated genes: lateral ganglion right neuron (5088); lateral ganglion left neuron (5092); interneuron (9551); GABAergic neuron (3216); retrovesicular ganglion neuron (2519); motor neuron (6222); pharyngeal neuron (4512); preanal ganglion neuron (2248); sensory neuron (11440); dopaminergic neuron (2354); head neuron (8982); somatic neuron (8047); tail neuron (4345); ciliated neuron (9344); AUA (525); CAN (672); glutamatergic neuron (1147); serotonergic neuron (4185); cholinergic neuron (5027)
